# centriole elongation (GO:0061511)

Organism: Drosophila melanogaster
Source: FlyEnrichr library GO Biological Process GeneRIF Predicted zscore
Set type: genes predicted for the term from their co-expression with genes already linked to it

Genes (42):
achi, ana1, Atg16, Bub1, BubR1, Cep135, chb, cmet, cnn, Cp110, Cul3, FLASH, hyd, Iswi, Kebab, Klp67A, Lasp, Lkb1, MCPH1, mei-S332, Miro, mud, neb, Pen, polo,
rept, Rhau, Rtf1, SAK, scny, Smurf, sti, Strip, sub, tant, tilB, Topors, Ube3a, Usp7, vis, Vps8, YME1L
